Compounds and their targets, DrugCentral
Organism: Streptomyces coelicolor (strain ATCC BAA-471 / A3(2) / M145)

citric acid: 3-dehydroquinate dehydratase (aroQ; pKd 5.14; enzyme)
